voltage-gated calcium channel complex
Homo sapiens, Enrichr library Jensen COMPARTMENTS

Set type: proteins located in a subcellular compartment
Resource: http://compartments.jensenlab.org/

Genes (34):
CACNA1H, CACNA1E, CACNG6, CATSPERE, CACNA2D1, CACNG3, CACNG2, CACNG1, CACNA1G, CACNG4, CACNA1S, CACNA1D, CATSPER2, CACNG7, CATSPERD, CATSPER3, PDE4D, CACNB2, CATSPER4, CATSPER1, CACNA1B, CACNG8, CACNA2D4, CATSPERB, CACNB4,
CATSPERG, CACNA1C, CACNB3, CACNA1A, CACNB1, HSPA2, CACNA1F, CACNA1I, CACNA2D3
